GO term: Golgi to vacuole transport
Species: Xenopus tropicalis
Database: Gene Ontology annotations
Description: The directed movement of substances from the Golgi to the vacuole.
Identifier: GO:0006896
Synonyms: Golgi to vacuole vesicle-mediated transport
Parent terms: is a post-Golgi vesicle-mediated transport; is a vacuolar transport
Child terms with annotated genes: Golgi to lysosome transport (2)
Aspect: biological process
Evidence codes: IBA biological aspect of ancestor; IEA electronic annotation

Genes annotated directly (2):
- ap3s2 (adaptor related protein complex 3 subunit sigma 2): acts upstream of or within, IEA
- ap3s1 (adaptor related protein complex 3 subunit sigma 1): acts upstream of or within, IEA

Genes annotated directly: involved in, IBA (10):
- ap1g1 (adaptor related protein complex 1 subunit gamma 1)
- ap1g2 (adaptor related protein complex 1 subunit gamma 2)
- ap1m1 (adaptor related protein complex 1 subunit mu 1)
- ap1m2 (adaptor related protein complex 1 subunit mu 2)
- ap2m1 (adaptor related protein complex 2 subunit mu 1)
- ap3d1 (adaptor related protein complex 3 subunit delta 1)
- ap3m2 (adaptor related protein complex 3 subunit mu 2)
- vps52 (VPS52, GARP complex subunit)
- vti1a (vesicle transport through interaction with t-SNAREs 1A)
- vti1b (vesicle transport through interaction with t-SNAREs 1B)

Further genes annotated to more specific terms (2):
ap4m1 cln3
